Organism: Candida dubliniensis CD36
Source: Gene Ontology annotations
Aspect: biological process
Evidence codes: IEA electronic annotation

Genes annotated directly (1):
- PDS5 (Pds5p): acts upstream of or within, IEA

GO term: attachment of meiotic spindle microtubules to meiosis II kinetochore
The cellular process in which spindle microtubules become physically associated with the proteins making up the kinetochore complex in meiosis II. During meiosis II sister kinetochores are situated facing opposite spindle poles and bipolar attachment of the sister chromosomes to the spindle occurs.
Identifier: GO:0051456
Parent terms: is a attachment of meiotic spindle microtubules to kinetochore; part of meiotic metaphase II chromosome alignment
